Organism: Danio rerio
Source: Alliance of Genome Resources curated wild-type expression
Aspect: zebrafish anatomy

Genes expressed here (7):
- ncam1b (neural cell adhesion molecule 1b): (Pharyngula:Prim-25, immunohistochemistry) PMID:21890892
- mpz (myelin protein zero): (Adult, immunohistochemistry) PMID:21452240
- mdga2a (MAM domain containing glycosylphosphatidylinositol anchor 2a): (Larval:Protruding-mouth, immunohistochemistry) PMID:25572423
- isl1a (ISL LIM homeobox 1a): (Hatching:Long-pec, RNA in situ) PMID:19244509; (Hatching:Long-pec, RNA in situ) PMID:29945667; 3 more
- socs4 (suppressor of cytokine signaling 4): (Pharyngula:Prim-5, RNA in situ) PMID:35204004
- st8sia2 (ST8 alpha-N-acetyl-neuraminide alpha-2,8-sialyltransferase 2): (Larval:Protruding-mouth, RNA in situ) PMID:17462622
- ncam1a (neural cell adhesion molecule 1a): (Pharyngula:Prim-25, immunohistochemistry) PMID:21890892

Structure: cranial nerve V
Cranial nerve which exits the medulla oblongata and carries both sensory and motor axons to and from the facial region. The root is typically found at rhombomere 2.
Identifier: ZFA:0000697
Synonyms: CN-V; trigeminal nerve
Parent terms: is a cranial nerve
